GO term: 3-demethoxyubiquinone 3-hydroxylase (NADH) activity
Species: Bos taurus
Database: Gene Ontology annotations
Description: Catalysis of the reaction: a 5-methoxy-2-methyl-3-(all-trans-polyprenyl)benzoquinone + NADH + O2 = a 3-demethylubiquinone + NAD+ + H2O.
Identifier: GO:0160224
Synonyms: 5-methoxy-2-methyl-3-(all-trans-polyprenyl)benzoquinone,NADH:oxygen oxidoreductase (5-hydroxylating) activity
Parent terms: is a oxidoreductase activity, acting on paired donors, with incorporation or reduction of molecular oxygen, NAD(P)H as one donor, and incorporation of one atom of oxygen
Aspect: molecular function
Evidence codes: IBA biological aspect of ancestor; IEA electronic annotation; ISS sequence or structural similarity

Genes annotated directly (1):
- COQ7 (coenzyme Q7, hydroxylase): enables, IEA; ISS; IBA
